Organism: Homo sapiens
Source: Harmonizome dataset GO Molecular Function Annotations 2015
Set type: molecular function

Genes (42):
- PRKCZ (protein kinase C zeta)
- PIAS3 (protein inhibitor of activated STAT 3)
- KCNK2 (potassium two pore domain channel subfamily K member 2)
- KCNIP4 (potassium voltage-gated channel interacting protein 4)
- KCNAB3 (potassium voltage-gated channel subfamily A regulatory beta subunit 3)
- ADRB2 (adrenoceptor beta 2)
- KCNE3 (potassium voltage-gated channel subfamily E regulatory subunit 3)
- ABCC9 (ATP binding cassette subfamily C member 9)
- DPP10 (dipeptidyl peptidase like 10)
- KCNMB2 (potassium calcium-activated channel subfamily M regulatory beta subunit 2)
- SGK2 (serum/glucocorticoid regulated kinase 2)
- SGK1 (serum/glucocorticoid regulated kinase 1)
- KCNIP1 (potassium voltage-gated channel interacting protein 1)
- AKAP9 (A-kinase anchoring protein 9)
- DRD4 (dopamine receptor D4)
- DPP6 (dipeptidyl peptidase like 6)
- KCNS3 (potassium voltage-gated channel modifier subfamily S member 3)
- KCNA5 (potassium voltage-gated channel subfamily A member 5)
- LRRC26 (leucine rich repeat containing 26)
- KCNAB1 (potassium voltage-gated channel subfamily A regulatory beta subunit 1)
- CAV1 (caveolin 1)
- KCNE1 (potassium voltage-gated channel subfamily E regulatory subunit 1)
- ARPP19 (cAMP regulated phosphoprotein 19)
- ENSA (endosulfine alpha)
- DLG1 (discs large MAGUK scaffold protein 1)
- KCNMB4 (potassium calcium-activated channel subfamily M regulatory beta subunit 4)
- YWHAE (tyrosine 3-monooxygenase/tryptophan 5-monooxygenase activation protein epsilon)
- RASA1 (RAS p21 protein activator 1)
- KCNMB3 (potassium calcium-activated channel subfamily M regulatory beta subunit 3)
- KCNMB1 (potassium calcium-activated channel subfamily M regulatory beta subunit 1)
- KCNAB2 (potassium voltage-gated channel subfamily A regulatory beta subunit 2)
- CAV3 (caveolin 3)
- KCNE2 (potassium voltage-gated channel subfamily E regulatory subunit 2)
- KCNS1 (potassium voltage-gated channel modifier subfamily S member 1)
- KCNIP3 (potassium voltage-gated channel interacting protein 3)
- ANK2 (ankyrin 2)
- NEDD4L (NEDD4 like E3 ubiquitin protein ligase)
- KCNE5 (potassium voltage-gated channel subfamily E regulatory subunit 5)
- KCNIP2 (potassium voltage-gated channel interacting protein 2)
- KCNV1 (potassium voltage-gated channel modifier subfamily V member 1)
- PRPF18 (pre-mRNA processing factor 18)
- CHP1 (calcineurin like EF-hand protein 1)

Gene list: potassium channel regulator activity
Modulates the activity of a potassium channel. (Gene Ontology, GO_0015459)
Link: http://amigo.geneontology.org/amigo/term/GO:0015459
